Organism: Gallus gallus
Source: Gene Ontology annotations
Aspect: biological process
Evidence codes: IDA direct assay

Genes annotated directly (1):
- MYL1 (myosin, light chain 1, alkali; skeletal, fast): involved in, IDA PMID:1464306

GO term: regulation of myosin II filament assembly
Any process that modulates the frequency, rate or extent of the formation of a bipolar filament composed of myosin II molecules.
Identifier: GO:0043520
Parent terms: is a regulation of protein-containing complex assembly; is a regulation of myosin II filament organization
Regulates: regulates myosin II filament assembly
